Organism: Mus musculus
Source: miEAA, GO Annotations indirect mature

microRNAs (22):
mmu-miR-1199-5p, mmu-miR-124-3p, mmu-miR-129-5p, mmu-miR-136-5p, mmu-miR-181a-5p, mmu-miR-214-3p, mmu-miR-223-3p, mmu-miR-297a-5p, mmu-miR-301b-3p, mmu-miR-324-3p, mmu-miR-329-3p, mmu-miR-340-5p, mmu-miR-362-3p, mmu-miR-465a-5p, mmu-miR-465b-5p, mmu-miR-465c-5p, mmu-miR-466i-3p, mmu-miR-5135, mmu-miR-694, mmu-miR-761, mmu-miR-7b-5p, mmu-miR-9-5p

microRNA set: protein folding chaperone complex (GO:0101031)
